Relations of Homo sapiens RAB12 in curated interaction databases, through Pathway Commons

RAB12 interacts with AURKB (BioGRID) [PMID 31586073]; C9orf72 (BioGRID) [PMID 27103069]; CASP3 (BioGRID) [PMID 35831314]; CD177 (IntAct) [PMID 21193407]; CHM (IntAct/BioGRID) [PMID 26824392, 35271311]; CHMP4C (BioGRID) [PMID 31586073]; EBAG9 (BioGRID) [PMID 34079125]; ECT2 (BioGRID) [PMID 31586073]; EDEM1 (BioGRID) [PMID 32423001]; FLCN (BioGRID) [PMID 28656962]; GDI1 (IntAct/BioGRID) [PMID 26496610, 26824392, 28514442, 33961781, 35271311]; GDI2 (IntAct/BioGRID) [PMID 26824392, 35271311]; HEXIM1 (BioGRID) [PMID 29845934]; KIF20A (BioGRID) [PMID 31586073]; LRRK2 (IntAct) [PMID 26824392]; LRRTM1 (IntAct/BioGRID) [PMID 28514442, 33961781]; LSS (BioGRID) [PMID 35271311]; NME7 (BioGRID) [PMID 35831314]; NPC1 (BioGRID) [PMID 33144569]; OPTN (BioGRID) [PMID 23357852]; PMVK (BioGRID) [PMID 35831314]; RAB10 (IntAct) [PMID 26824392]; RAB39A (IntAct) [PMID 26824392]; RAB6C (IntAct) [PMID 26824392]; RASA1 (BioGRID) [PMID 35831314].
RAB12 interacts with RILPL1 (IntAct) [PMID 26824392, 29125462]; RILPL2 (IntAct) [PMID 29125462]; SMARCAL1 (BioGRID) [PMID 35831314]; TRIM67 (BioGRID) [PMID 36215168].